Organism: Macaca mulatta
Source: Gene Ontology annotations
Aspect: biological process
Evidence codes: IBA biological aspect of ancestor; IEA electronic annotation

Genes annotated directly (4):
- TRAK2 (trafficking kinesin protein 2): involved in, IBA
- DNM1L (dynamin 1 like): involved in, IEA
- TRAK1 (trafficking kinesin protein 1): involved in, IBA
- MTM1 (myotubularin 1): involved in, IBA; IEA

Further genes annotated to more specific terms (5):
ARMC1 CLUH EPCIP LRRK2 PKD1

GO term: mitochondrion distribution
Any process that establishes the spatial arrangement of mitochondria between and within cells.
Identifier: GO:0048311
Synonyms: distribution of mitochondria; mitochondrial distribution
Parent terms: is a mitochondrion localization
Child terms with annotated genes: intracellular distribution of mitochondria (4); mitocytosis (2)
